Gene list: neuron fate determination (GO:0048664)
Species: Drosophila melanogaster
Database: FlyEnrichr library GO Biological Process GeneRIF
Set type: genes linked to the term through PubMed papers that mention both

Genes (18):
Imp fkh nerfin-1 Vha13 rho gsb Vha16-1 N barc Syp gsb-n Egfr sage dpp Actbeta E(spl)m8-HLH gro Mitf
